Organism: Homo sapiens
Source: Gene Ontology annotations
Aspect: molecular function
Evidence codes: IBA biological aspect of ancestor; IDA direct assay; IEA electronic annotation

Genes annotated directly (1):
- ADCYAP1: enables, IDA (has input ADCYAP1R1) PMID:32004469; IDA PMID:35477937; IDA (part of neuropeptide hormone activity; part of adenylate cyclase-activating G protein-coupled receptor signaling pathway) PMID:35477937; IDA PMID:36385145; 4 more

GO term: pituitary adenylate cyclase activating polypeptide activity
The action characteristic of pituitary adenylate cyclase activating polypeptide, a peptide produced in the hypothalamus that binds to receptors to exert pleiotropic effects including control of neurotransmitter release, vasodilation, bronchodilation, activation of intestinal motility, increase in insulin and histamine secretion, immune modulation, and stimulation of cell proliferation and differentiation.
Identifier: GO:0016521
Synonyms: pituitary adenylyl cyclase activating polypeptide activity
Parent terms: is a hormone activity
